synaptic vesicle membrane
Homo sapiens, Harmonizome dataset GO Cellular Component Annotations 2023

The lipid bilayer surrounding a synaptic vesicle. (Gene Ontology, GO_0030672)

Link: http://amigo.geneontology.org/amigo/term/GO:0030672
Set type: cellular component
Association: gene-cellular component associations from curated gene annotations
Measurement: association by literature curation

Genes (55):
ATP2B1, BORCS5, CLTA, CLTB, DOC2A, DTNBP1, DYSF, FER1L4, FER1L5, GABRA2, ICA1, MCTP1, MCTP2, MYOF, OTOF, PHAF1, PTPRN2, PTPRS, RAB26, RAB3B, RPH3A, SEMA4C, SLC17A6, SLC17A7, SLC17A8,
SLC18A1, SLC18A2, SLC18B1, SLC32A1, SV2A, SV2B, SV2C, SYN1, SYN2, SYN3, SYNDIG1, SYNGR1, SYNGR2, SYNGR3, SYNGR4, SYNPR, SYP, SYPL1, SYPL2, SYT1, SYT2, SYT4, SYT5, SYT8, TMEM163,
UNC13A, UNC13B, UNC13C, VAMP1, VAMP2
